# cAMP response element binding

Organism: Canis lupus familiaris
Source: Gene Ontology annotations
Aspect: molecular function
Evidence codes: IBA biological aspect of ancestor; IEA electronic annotation

Binding to a cyclic AMP response element (CRE), a short palindrome-containing sequence found in the promoters of genes whose expression is regulated in response to cyclic AMP.

Genes annotated directly (3):
- ATF2 (activating transcription factor 2): enables, IBA; IEA
- CREB3L1 (cAMP responsive element binding protein 3 like 1): enables, IBA; IEA
- CREB3L2 (cAMP responsive element binding protein 3 like 2): enables, IBA; IEA

Genes annotated directly: enables, IEA (4):
- ATF4 (activating transcription factor 4)
- CREB1 (cAMP responsive element binding protein 1)
- JUN (Jun proto-oncogene, AP-1 transcription factor subunit)
- NR4A3 (nuclear receptor subfamily 4 group A member 3)

Identifier: GO:0035497
Synonyms: cAMP-responsive element binding; CRE binding; cyclic AMP response element binding; cyclic-AMP response element binding; cyclic-AMP-responsive element binding
Parent terms: is a RNA polymerase II cis-regulatory region sequence-specific DNA binding
